THIODIGALACTOSIDE
Homo sapiens, Probes & Drugs

Targets (4):
- LGALS8 (galectin 8): biochemical pActivity 4.21
- LGALS3 (galectin 3): biochemical pActivity 4.31; cellular pActivity 4.36
- LGALS9 (galectin 9): biochemical pActivity 4.42
- LGALS1 (galectin 1): biochemical pActivity 4.62
